Transcription factor: ZNF385B (zinc finger protein 385B)
Species: Homo sapiens
Database: ChEA3 tissue library, pancreas
Content: genes co-expressed with the factor in samples of this tissue

Co-expressed genes (300):
PMEL, EFNB2, TAC3, FOXA1, COL2A1, RBM46, FZD7, ASH2L, MDK, NNAT, PCDH15, CDX2, FBN3, VWCE, ADAMTS16, GUCA1A, HSPD1P18, RTL9, SLC7A3, CPXM1, SULT1C4, KEL, CDH2, SPMIP5, HMGCS2,
UGT3A1, GATA4, TMEFF1, RIMS4, TMSB15A, ARID3B, FGFR2, SBK1, CKB, APOE, PABPC4L, KHDRBS2, TMEM185A, MEX3A, TRPC4, GIP, FIGNL2, ELSPBP1, GPC2, ISX, CBX2, AMHR2, SNN, IGLON5, KDM6A,
PLAAT5, GPC3, CDK2, COL26A1, GPBAR1, SMTNL2, PITX2, PLPPR3, RP11-589F5.4, PGA5, HEPH, LAMA1, GATA6, PLEKHG4B, UGT3A2, FAM8A4P, DGKK, LEFTY2, IGF2BP1, DBN1, SLC32A1, DIPK2A, JARID2, PYY, CRYM,
GAL3ST3, CCKBR, LIN28A, UBTFL2, PTPN5, TEAD2, GLYATL1, VRTN, PRSS35, TGIF2, NREP, ACTA1, MLN, RNASEH1P1, QPRT, FBLN1, SAMD14, ANKS1A, TRIM51BP, ANXA13, KRT8P36, CAVIN4, GPRIN2, MSANTD3-TMEFF1, PTN,
ADAMTS7, FAM162B, MFAP2, MACROH2A2, NTF3, CALM3, TBX22, DLL1, URAD, FAM131B, SYTL5, HHEX, MBTD1, LIMD2, CSRP2, FRAT1, DRICH1, ACSS3, TMEM98, AC104131.1, OTX2, VTN, MYCN, NCK2, HNRNPA1,
SOX11, EFS, HMX1, HNRNPLL, AP1S2, AFP, SINHCAF, SP8, PURG, UBTFL1, APELA, MAGEA7P, ACTG1, SHD, AMOT, UXS1, HTR1E, MEIS3P2, SMARCD1, GOLIM4, SLITRK2, EPSTI1, SSC4D, NIPSNAP1, PCBP2,
VGLL2, RP11-350D17.3, UBTFL7, FZD2, AFF2, ANKDD1B, NPY2R, RAB37, KRAS, GRIP1, LYPD6B, HEY2, USP17L12, USP17L21, PKP2, GLDC, TSGA10IP, TSPAN6, MYCL, NMRK2, TLE1P1, NPY1R, SVOPL, RBPMS2, ZCCHC12,
TUBB4A, CLDN6, CPN1, NRP2, CD276, LDHB, AIF1L, AVPR1A, PRKAB2, AJUBA, ARPC4-TTLL3, ARHGAP17, SLC2A3, VEZT, KDM1A, TESK2, KIT, CH17-478G19.2, THSD7B, RNASEH1P2, ZC4H2, EXOC7, DPY19L3, NINL, ZNF738,
ST8SIA2, AUTS2, SMO, LRRN2, TRIM24, RCN2, EMID1, NUAK1, ZBTB39, SLC2A14, DUSP22, NAP1L1, KRT8P11, LAMB1, MBD3L5, USP17L19, TRIM49D2, NPPB, CLDN19, PCYT1B, EPS15L1, PDE3A, HNRNPA0, LHFPL1, IPO5P1,
HUNK, CYP4X1, ARID3A, SNAI3, GLYATL2, MGAM, ADAMTS19, YWHAZ, GET1P1, ANXA3, MARCKSL1, PGM5P4, GYG2, FN1, STK26, DNM1P30, PAPSS1, HIC2, WASF3, GRIP2, SALL4, CBX1, LGALS3, ARHGAP42P2, RPS2P46,
PSTPIP2, NXPH2, LGALSL, FRAT2, HYCC1, RAB11FIP4, MTTP, TIA1, MBD3L3, SPRING1, ZNF764, TDO2, ELAPOR2, KRTAP9-9, TLN2, KRT8, CCNB1IP1, PGRMC1, MAP3K1, BCL7A, ARHGAP6, CKAP4, TMEM35A, SCYL2, F2,
H3-3A, RP11-54F2.1, ADGRA3, NFXL1, TUBB2B, CRABP1, PCDHB5, NPY5R, SCUBE3, TENT5B, PCDHGB4, PTPN13, DDAH2, CYSLTR2, CCDC160, NUDT4B, NUDT4P2, ACTC1, GPRC5C, LYPD6, DUSP9, TPM3, KLHL13, FAM90A27P, ZNF711
